# ENTPD6

Organism: Homo sapiens
Source: miEAA, NPInter mature

microRNAs (32):
hsa-miR-1197, hsa-miR-1306-3p, hsa-miR-130a-3p, hsa-miR-130b-3p, hsa-miR-138-2-3p, hsa-miR-181b-3p, hsa-miR-216a-3p, hsa-miR-27b-3p, hsa-miR-301a-3p, hsa-miR-301b-3p, hsa-miR-302a-3p, hsa-miR-302b-3p, hsa-miR-302d-3p, hsa-miR-302e, hsa-miR-31-5p, hsa-miR-3184-3p, hsa-miR-3666, hsa-miR-3681-3p, hsa-miR-372-3p, hsa-miR-373-3p, hsa-miR-423-5p, hsa-miR-4262, hsa-miR-4295, hsa-miR-454-3p, hsa-miR-494-3p,
hsa-miR-520a-5p, hsa-miR-520b-3p, hsa-miR-520c-3p, hsa-miR-520d-5p, hsa-miR-520e-3p, hsa-miR-543, hsa-miR-615-3p
